Disease: autosomal recessive nonsyndromic deafness 25
Species: Rattus norvegicus
Database: Alliance of Genome Resources disease annotations
Description: An autosomal recessive nonsyndromic deafness that is characterized by prelingual onset with moderate to profound, progressive hearing loss and has material basis in mutation in the GRXCR1 gene on chromosome 4p13.
Identifier: DOID:0110483
Synonyms: autosomal recessive deafness 25; AUTOSOMAL RECESSIVE NONSYNDROMIC HEARING LOSS 25; DFNB25
Parent terms: is a autosomal recessive nonsyndromic deafness
Evidence codes: IEA electronic annotation

Associated genes (1):
- Grxcr1 (glutaredoxin and cysteine rich domain containing 1): implicated via orthology, IEA based on GRXCR1 (Hsa)
